Organism: Drosophila melanogaster
Source: TargetScan Fly 7.2
Method: predicted from conserved seed matches in 3' UTRs; 8mer sites are usually the strongest, then 7mer-m8 and 7mer-A1

Predicted targets whose best site is 7mer-a1 (21):
Eip93F, CG13893, CG10359, Rala, Zasp52, Gbs-76A, Piezo, Sema1a, Rab3-GEF, GstZ2, Ogdh, zld, CG16799, Rh7, CG32432, fbl, CG43897, CG2061, Dyro, Glut1, Tpc1

Predicted targets whose best site is 7mer-m8 (13):
CG13157, RpL10Ab, lab, Tom, Naa30B, chinmo, CG9518, CG18265, RhoGAP100F, mamo, Ih, CG46280, Orai

Predicted targets whose best site is 8mer (7):
- AMPdeam (AMP deaminase)
- CG43739 (uncharacterized protein)
- CG4615 (uncharacterized protein)
- CG9449 (uncharacterized protein)
- Gdap2 (Gdap2)
- heca (headcase)
- l(3)neo38 (lethal (3) neo38)

microRNA family: miR-125-5p
